# miR-338-3p

Organism: Mus musculus
Source: TargetScan Mouse
Method: predicted from conserved seed matches in 3' UTRs; 8mer sites are usually the strongest, then 7mer-m8 and 7mer-A1

Predicted targets whose best site is 7mer-1a (117):
Cadm2, Kif2a, Ccdc32, Camk2a, Styx, Hspa12a, Arhgap17, Mtdh, Mef2c, Gnrhr, Prr15l, Adamts18, Nkx2-1, Camta1, Lrrc7, Ppp1r3f, Mepce, Six5, Ubfd1, Cep43, Map3k2, Arhgap32, Plcxd3, Sh3pxd2a, Akap11,
Ten1, Nfia, Oprl1, Flad1, Samd8, Upk1b, Trp53bp1, Timp2, Hmgn5, Fgfr2, Onecut3, Zfp800, Zbtb7b, Zfand3, Ptpn12, Traf3, Atp5mc1, Eif2ak1, Pln, Litaf, Hpse2, Tanc2, Wnk1, Xbp1, Nxph1,
Braf, Usp7, Lhfpl4, Lsm14a, Pex14, Irs4, D630044L22Rik, Pgm3, Xirp1, Crk, Med28, H2bw2, Ube2k, Ywhah, Dnmt3a, Ptprt, Cdh2, Vps26b, Phf20, Zzz3, Nr3c2, Raph1, Ncf2, Lmo3, Preb,
Psmg4, Msn, Agpat5, Tmem229b, Arl5a, Sox4, Vipas39, Tspan15, Serping1, Phf20l1, Chpf2, Rnf217, Plxnb3, Dock1, En1, Stxbp1, Prrc2c, Hivep2, Spcs2, Hapln1, Prdm15, Gmpr, Set, Ublcp1, Dcun1d3,
Pigo, Tmem126a, Adamts6, Morc4, Col1a1, Slc16a12, Sall1, Adamts15, Fmod, Ube2g1, Gata6, Myl12b, Hmgn2, G6pc2, Scarf2, Luc7l2, Stag2

Predicted targets whose best site is 7mer-m8 (130):
- Fgg (fibrinogen gamma chain)
- Brat1 (BRCA1-associated ATM activator 1)
- Atf2 (activating transcription factor 2)
- Fbxw7 (F-box and WD-40 domain protein 7)
- Srsf2 (serine and arginine-rich splicing factor 2)
- Smtn (smoothelin)
- Gorasp1 (golgi reassembly stacking protein 1)
- Dlg2 (discs large MAGUK scaffold protein 2)
- Map3k3 (mitogen-activated protein kinase kinase kinase 3)
- Fgf10 (fibroblast growth factor 10)
- Tbc1d8 (TBC1 domain family, member 8)
- Eif4e3 (eukaryotic translation initiation factor 4E member 3)
- Cplx2 (complexin 2)
- Txlna (taxilin alpha)
- Camk1d (calcium/calmodulin-dependent protein kinase ID)
- Zbtb12 (zinc finger and BTB domain containing 12)
- Ccnd1 (cyclin D1)
- Knstrn (kinetochore-localized astrin/SPAG5 binding)
- Bnip5 (BCL2 interacting protein 5)
- Zdhhc18 (zinc finger, DHHC domain containing 18)
- Map1a (microtubule-associated protein 1 A)
- Helz (helicase with zinc finger domain)
- Adam17 (a disintegrin and metallopeptidase domain 17)
- Clcn3 (chloride channel, voltage-sensitive 3)
- Nhs (NHS actin remodeling regulator)
- Ss18l1 (SS18, nBAF chromatin remodeling complex subunit like 1)
- Serinc5 (serine incorporator 5)
- Galnt10 (polypeptide N-acetylgalactosaminyltransferase 10)
- Snx18 (sorting nexin 18)
- Fgd1 (FYVE, RhoGEF and PH domain containing 1)
- Cbfb (core binding factor beta)
- Nptn (neuroplastin)
- Vamp2 (vesicle-associated membrane protein 2)
- Lyl1 (lymphoblastomic leukemia 1)
- Commd1b
- Esyt2 (extended synaptotagmin-like protein 2)
- Fbxo33 (F-box protein 33)
- Nmnat1 (nicotinamide nucleotide adenylyltransferase 1)
- Fry (FRY microtubule binding protein)
- Rps12 (ribosomal protein S12)
- Zbtb39 (zinc finger and BTB domain containing 39)
- Robo2 (roundabout guidance receptor 2)
- Otub1 (OTU domain, ubiquitin aldehyde binding 1)
- Ccdc141 (coiled-coil domain containing 141)
- Pbx1 (pre B cell leukemia homeobox 1)
- Nup153 (nucleoporin 153)
- Hmox2 (heme oxygenase 2)
- Ssb (small RNA binding exonuclease protection factor La)
- Ybx3 (Y box protein 3)
- Cptp (ceramide-1-phosphate transfer protein)
- Manf (mesencephalic astrocyte-derived neurotrophic factor)
- Arglu1 (arginine and glutamate rich 1)
- Casz1 (castor zinc finger 1)
- Vamp3 (vesicle-associated membrane protein 3)
- Cpeb3 (cytoplasmic polyadenylation element binding protein 3)
- Cacnb4 (calcium channel, voltage-dependent, beta 4 subunit)
- Tbc1d15 (TBC1 domain family, member 15)
- Tanc1 (tetratricopeptide repeat, ankyrin repeat and coiled-coil containing 1)
- Rps19 (ribosomal protein S19)
- Fgf9 (fibroblast growth factor 9)
- Snapc1 (small nuclear RNA activating complex, polypeptide 1)
- Pkd2 (polycystin 2, transient receptor potential cation channel)
- Rnd1 (Rho family GTPase 1)
- Ywhag (tyrosine 3-monooxygenase/tryptophan 5-monooxygenase activation protein, gamma polypeptide)
- Xrn1 (5'-3' exoribonuclease 1)
- Mapre1 (microtubule-associated protein, RP/EB family, member 1)
- Fkbp1a (FK506 binding protein 1a)
- Ttc39a (tetratricopeptide repeat domain 39A)
- Tmem164 (transmembrane protein 164)
- Mycbp2 (MYC binding protein 2, E3 ubiquitin protein ligase)
- Adgra2 (adhesion G protein-coupled receptor A2)
- Ppp4r1 (protein phosphatase 4, regulatory subunit 1)
- Rph3a (rabphilin 3A)
- Morf4l1 (mortality factor 4 like 1)
- Otof (otoferlin)
- Acvr1 (activin A receptor, type 1)
- Zfhx4 (zinc finger homeodomain 4)
- Dyrk2 (dual-specificity tyrosine phosphorylation regulated kinase 2)
- Duox1 (dual oxidase 1)
- Nrp1 (neuropilin 1)
- Jade1 (jade family PHD finger 1)
- Sdcbp2 (syndecan binding protein (syntenin) 2)
- Plekhg3 (pleckstrin homology and RhoGEF domain containing G3)
- Scarf1 (scavenger receptor class F, member 1)
- Man2a1 (mannosidase 2, alpha 1)
- Vmn1r88 (vomeronasal 1 receptor, 88)
- Fbxo32 (F-box protein 32)
- Skida1 (SKI/DACH domain containing 1)
- Slc16a10 (solute carrier family 16 (monocarboxylic acid transporters), member 10)
- Map2 (microtubule-associated protein 2)
- Mau2 (MAU2 sister chromatid cohesion factor)
- Msl2 (MSL complex subunit 2)
- Mecom (MDS1 and EVI1 complex locus)
- Rundc3a (RUN domain containing 3A)
- Atxn7l3 (ataxin 7-like 3)
- Tmem233 (transmembrane protein 233)
- Nit1 (nitrilase 1)
- Hrk (harakiri, BCL2 interacting protein (contains only BH3 domain))
- Nova1 (NOVA alternative splicing regulator 1)
- Zfp652 (zinc finger protein 652)
- D430041D05Rik (RIKEN cDNA D430041D05 gene)
- Cfap161 (cilia and flagella associated protein 161)
- Slmap (sarcolemma associated protein)
- Ap4e1 (adaptor-related protein complex AP-4, epsilon 1)
- Sv2a (synaptic vesicle glycoprotein 2a)
- Fbln5 (fibulin 5)
- Eya3 (EYA transcriptional coactivator and phosphatase 3)
- Nhsl1 (NHS like 1)
- Snx30 (sorting nexin family member 30)
- Hnrnpa2b1 (heterogeneous nuclear ribonucleoprotein A2/B1)
- Rims1 (regulating synaptic membrane exocytosis 1)
- Dmtn (dematin actin binding protein)
- Colec10 (collectin sub-family member 10)
- Arpc1b (actin related protein 2/3 complex, subunit 1B)
- Atg9a (autophagy related 9A)
- Tmem255a (transmembrane protein 255A)
- Rab30 (RAB30, member RAS oncogene family)
- Ctbp2 (C-terminal binding protein 2)
- Btbd7 (BTB domain containing 7)
- Atxn7l3b (ataxin 7-like 3B)
- Map4k3 (mitogen-activated protein kinase kinase kinase kinase 3)
- Pld3 (phospholipase D family member 3)
- Zbtb20 (zinc finger and BTB domain containing 20)
- Zdbf2 (zinc finger, DBF-type containing 2)
- Ube2q1 (ubiquitin-conjugating enzyme E2Q family member 1)
- Fap (fibroblast activation protein)
- 4921517D22Rik (RIKEN cDNA 4921517D22 gene)
- Neurod1 (neurogenic differentiation 1)
- Sfpq (splicing factor proline/glutamine rich (polypyrimidine tract binding protein associated))
- Macc1 (metastasis associated in colon cancer 1)

Predicted targets whose best site is 8mer (127):
5730455P16Rik, 9030624G23Rik, Aak1, Acsm5, Actr2, Adam33, Arhgef10l, Armcx3, Atp13a2, B430305J03Rik, B4galt7, BC004004, Bloc1s5, Cacna2d1, Ccnt2, Ccsap, Celf6, Celsr2, Cetn2, Cfap184, Chp1, Chrnb2, Chtop, Ciita, Cnbp,
Coasy, Col11a2, Dcaf12, Dcx, Dip2a, Dusp16, Eea1, Eif5b, Ero1a, Ess2, Ets1, F10, Fam120a, Fam89b, Ffar2, Fmnl2, Frrs1l, Gabpb1, Gbp11, Gga1, Ggcx, Gm10188, Gm14569, Gnaq, Gng12,
Gnptab, Hacd2, Herpud2, Hnrnpl, Hsf2, Ide, Ifi44l, Kcna4, Kcnd2, Kcnmb2, Khdrbs3, Larp4, Lgalsl2, Lratd1, Macrod2, Maf, Mafb, Marchf3, Mideas, Mrto4, Msi2, Mthfd1l, Mtus1, Ngb, Nol4,
Nufip2, Pappa, Pcdh1, Pcmtd2, Peak1, Ppp1r3c, Prex2, Pvalb, Rab14, Rab3gap1, Rabl3, Rgs7bp, Ror1, Runx2, Samd12, Sec16a, Senp2, Sh2d4a, Sh3d19, Slc25a20, Slc25a45, Slc27a4, Slc28a3, Slc30a7, Snap29,
Snupn, Sox6, Sox9, Sp6, Srgap3, Stard13, Taf1, Tbx2, Tctn1, Tdrp, Thsd4, Thsd7a, Tie1, Tm4sf19, Tmcc3, Tnrc6b, Trim33, Trp63, Tsr1, Txn2, Wdfy4, Wnt4, Wrap73, Zbtb10, Zbtb18,
Zbtb43, Zdhhc21
